Disease: lethal congenital contracture syndrome 7
Species: Danio rerio
Database: Alliance of Genome Resources disease annotations
Description: A lethal congenital contracture syndrome characterized by congenital distal joint contractures, polyhydramnios, reduced fetal movements, and severe motor paralysis leading to death early in the neonatal period that has material basis in homozygous mutation in the CNTNAP1 gene on chromosome 17q21.
Identifier: DOID:0061263
Synonyms: LCCS7
Parent terms: is a lethal congenital contracture syndrome
Evidence codes: IEA electronic annotation

Associated genes (1):
- cntnap1 (contactin associated protein 1): implicated via orthology, IEA based on CNTNAP1 (Hsa)
